microRNA set: GO0002039 p53 binding
Species: Mus musculus
Database: miEAA, miRWalk GO mature

microRNAs (28):
mmu-miR-124-3p, mmu-mir-132, mmu-miR-132-3p, mmu-miR-136-5p, mmu-miR-149-5p, mmu-miR-17-5p, mmu-miR-190a-5p, mmu-miR-195a-5p, mmu-miR-199a-5p, mmu-miR-1a-3p, mmu-miR-203-3p, mmu-miR-216a-5p, mmu-miR-223-3p, mmu-miR-24-3p, mmu-miR-26a-5p, mmu-miR-297a-5p, mmu-miR-301b-3p, mmu-miR-31-5p, mmu-miR-324-3p, mmu-miR-34a-5p, mmu-miR-34b-5p, mmu-miR-425-5p, mmu-miR-449a-5p, mmu-miR-541-5p, mmu-miR-7b-5p,
mmu-miR-9-5p, mmu-miR-92a-3p, mmu-miR-93-5p
